Chaetura pelagica: curated Gene Ontology annotations
Source: UniProt-GOA
Evidence codes: ISS sequence or structural similarity

negative regulation of DNA-templated transcription (biological process, GO:0045892)
- M959_13553 (Aryl hydrocarbon receptor repressor): involved in, ISS

response to dexamethasone (biological process, GO:0071548)
- M959_11071 (Solute carrier family 2, facilitated glucose transporter member 1): involved in, ISS (occurs in myoblast)

response to insulin (biological process, GO:0032868)
- M959_11071: involved in, ISS (occurs in myoblast)

axon (cellular component, GO:0030424)
- M959_05698 (Neuronal acetylcholine receptor subunit alpha-7): located in, ISS (part of midbrain; part of diencephalic nucleus; part of neuropil)

cytoplasm (cellular component, GO:0005737)
- M959_05698: located in, ISS (part of midbrain; part of diencephalic nucleus; part of neuropil)
- M959_13702 (superoxide dismutase): located in, ISS (part of pigmented layer of retina; part of outer plexiform layer of retina; part of retinal ganglion cell; part of camera-type eye photoreceptor cell)
- M959_14560 (Aquaporin-5): located in, ISS (part of crypt of Lieberkuhn of jejunum)

cytoskeleton (cellular component, GO:0005856)
- M959_09150 (Actin, cytoplasmic type 5): located in, ISS

dendrite (cellular component, GO:0030425)
- M959_05698: located in, ISS (part of midbrain; part of diencephalic nucleus; part of neuropil)

dense body (cellular component, GO:0097433)
- M959_09150: located in, ISS

focal adhesion (cellular component, GO:0005925)
- M959_09150: located in, ISS

nucleus (cellular component, GO:0005634)
- M959_06009 (Nuclear respiratory factor 1 NLS/DNA-binding dimerisation domain-containing protein): located in, ISS

perikaryon (cellular component, GO:0043204)
- M959_05698: located in, ISS (part of midbrain; part of diencephalic nucleus; part of neuropil)

plasma membrane (cellular component, GO:0005886)
- M959_09150: located in, ISS

transcription regulator complex (cellular component, GO:0005667)
- M959_13553: part of, ISS

RNA polymerase II cis-regulatory region sequence-specific DNA binding (molecular function, GO:0000978)
- M959_06009: enables, ISS

carbon monoxide binding (molecular function, GO:0070025)
- M959_13702: enables, ISS

core promoter sequence-specific DNA binding (molecular function, GO:0001046)
- M959_13553: enables, ISS

oxygen binding (molecular function, GO:0019825)
- M959_13702: enables, ISS

protein heterodimerization activity (molecular function, GO:0046982)
- M959_13553: enables, ISS

protein homodimerization activity (molecular function, GO:0042803)
- M959_06009: enables, ISS

transcription corepressor activity (molecular function, GO:0003714)
- M959_05039 (Histone deacetylase 3): enables, ISS
